Organism: Homo sapiens
Source: Harmonizome dataset GO Molecular Function Annotations 2025
Set type: molecular function
Association: gene-molecular function associations from curated gene annotations
Measurement: association by literature curation

Genes (108):
ABI1, AFAP1L2, AGAP2, ALS2, ARTN, ATG13, AXIN1, BMP2, BMP4, BMP7, CAB39, CAB39L, CALM1, CALM2, CALM3, CCDC88A, CCND1, CCND2, CCND3, CD24, CD40LG, CDK5R1, CDPF1, CMC4, CNOT12,
DAB2IP, DAXX, DBF4, DBF4B, DDX3X, DELE1, DUSP19, EGFR, EPX, ERBB3, ERCC6, ETAA1, FAM20A, FERMT2, GCN1, GDF10, GDF2, GHRL, GPRC5A, GPRC5B, GPRC5C, GPRC5D, GRM5, IGF2, IL6ST,
INSR, IQGAP1, IRGM, LONP1, LTF, MADD, MAP2K1, MAP2K2, MAP3K12, MAP3K13, MAP3K20, MAPK8IP2, MARK2, MLST8, MOB1A, MOB1B, MOB2, MOB3A, MOB3B, MOB3C, MSTN, MT3, NCKAP1L, NEK9, NRG1,
PARP16, PARP6, PARP8, PDE8A, PKN2, PRKAG2, PRKRA, RAD50, RGCC, RHEB, RICTOR, RPLP1, RPTOR, SAMD15, SAV1, SPDYA, SPRY2, SRC, STAP1, STK11, STK24, STK4, STRADA, STRADB, TAB1,
TAOK1, TAOK2, TCL1A, TCL1B, TGFB1, TOPBP1, WNK1, WNT11

Gene set: protein kinase activator activity
Increases the activity of a protein kinase, an enzyme which phosphorylates a protein. (Gene Ontology, GO_0030295)
Link: http://amigo.geneontology.org/amigo/term/GO:0030295
